vesicle-mediated transport
Caenorhabditis elegans, Gene Ontology annotations

A cellular transport process in which transported substances are moved in membrane-bounded vesicles; transported substances are enclosed in the vesicle lumen or located in the vesicle membrane. The process begins with a step that directs a substance to the forming vesicle, and includes vesicle budding and coating. Vesicles are then targeted to, and fuse with, an acceptor membrane.

Identifier: GO:0016192
Synonyms: vesicle transport; vesicular transport
Parent terms: is a transport; is a cellular process
Child terms with annotated genes: exocytosis (59); receptor-mediated endocytosis (26); vesicle budding from membrane (18); vesicle fusion (38); endosome to lysosome transport (9); endosomal transport (95); vesicle cargo loading (4); SNARE complex disassembly (2); transcytosis (1); late endosome to vacuole transport (17); Golgi vesicle transport (120); multivesicular body sorting pathway (18); vesicle uncoating (2); vesicle-mediated transport to the plasma membrane (46); vesicle-mediated transport in synapse (45)
Aspect: biological process
Evidence codes: IBA biological aspect of ancestor; IEA electronic annotation; IMP mutant phenotype; ISS sequence or structural similarity

Genes annotated directly (6):
- ykt-6 (synaptobrevin family protein): involved in, IEA; ISS PMID:9211930
- unc-104 (Kinesin-like protein unc-104): involved in, IMP PMID:1846075; IBA; IEA
- vps-41 (Vacuolar protein sorting-associated protein 41 homolog): involved in, IEA; ISS
- unc-16 (JNK-interacting protein): involved in, IMP PMID:11738026; IBA
- arf-5 (ADP-ribosylation factor): involved in, IBA; IEA
- ccz-1 (Vacuolar fusion protein CCZ1 homolog): involved in, IMP PMID:20519582; IEA; IBA

Genes annotated directly: involved in, IEA (71):
- apa-2 (AP-2 complex subunit alpha)
- apb-1 (AP complex subunit beta)
- apb-3 (AP-3 complex subunit beta)
- apd-3 (AP-3 complex subunit delta;AP-3 complex subunit delta domain-containing protein)
- apg-1 (AP-1 complex subunit gamma)
- apm-1 (MHD domain-containing protein)
- apm-3 (MHD domain-containing protein)
- ced-1 (Cell death abnormality protein 1)
- ced-6 (Cell death protein 6)
- chc-1 (putative clathrin heavy chain 1)
- clic-1 (Clathrin light chain)
- cni-1 (Protein cornichon homolog 1)
- copa-1 (Coatomer subunit alpha)
- copb-1 (Coatomer subunit beta)
- copb-2 (putative coatomer subunit beta')
- copg-1 (Coatomer subunit gamma;putative coatomer subunit gamma)
- copz-1 (putative coatomer subunit zeta)
- dpy-23 (AP-2 complex subunit mu)
- E03H4.8 (COPA/B second beta-propeller domain-containing protein)
- eas-1 (putative Golgi transport protein 1)
- F27D4.7 (Vesicle transport protein)
- glo-1 (Ras-related protein Rab)
- hum-1 (Unconventional myosin-Ie)
- lrp-1 (Low-density lipoprotein receptor-related protein)
- memb-1 (Golgi SNAP receptor complex member 2 homolog memb-1)
- memb-2 (Golgi SNAP receptor complex member 2)
- ppk-3 (1-phosphatidylinositol-3-phosphate 5-kinase)
- R11G1.1 (EGF-like domain-containing protein)
- rabx-5 (Rab5 GDP/GTP exchange factor)
- rin-1 (Protein kinase domain-containing protein;Protein sprint;Rab-GAP TBC domain-containing protein;SH2 domain-containing protein;TLDc domain-containing protein;VPS9 domain-containing protein)
- rme-2 (EGF-like domain-containing protein)
- rme-6 (Receptor-mediated endocytosis protein 6)
- sand-1 (Vacuolar fusion protein MON1 homolog)
- scav-1 (SCAVenger receptor (CD36 family) related)
- scav-2 (SCAVenger receptor (CD36 family) related)
- scav-3 (Sensory neuron membrane protein 2)
- scav-4 (SCAVenger receptor (CD36 family) related)
- scav-5 (SCAVenger receptor (CD36 family) related)
- scav-6 (SCAVenger receptor (CD36 family) related)
- sftd-3 (Vesicle transport protein)
- sly-1 (Sec1 family domain-containing protein 1)
- snb-1 (Synaptobrevin-1)
- snb-2 (V-SNARE coiled-coil homology domain-containing protein)
- snb-5 (Synaptobrevin-like protein 5)
- snb-6 (V-SNARE coiled-coil homology domain-containing protein)
- snb-7 (V-SNARE coiled-coil homology domain-containing protein)
- stam-1 (Signal transducing adapter molecule 1)
- syx-16 (t-SNARE coiled-coil homology domain-containing protein)
- syx-17 (t-SNARE coiled-coil homology domain-containing protein)
- syx-2 (Putative syntaxin-2)
- syx-3 (Putative syntaxin-3)
- syx-4 (Putative syntaxin-4)
- syx-5 (Putative syntaxin-5)
- syx-7 (t-SNARE coiled-coil homology domain-containing protein)
- tbc-20 (Rab-GAP TBC domain-containing protein)
- trpp-1 (Trafficking protein particle complex subunit)
- trpp-4 (Trafficking protein particle complex subunit)
- unc-101 (AP-1 complex subunit mu-1-I;MHD domain-containing protein)
- unc-18 (Acetylcholine regulator unc-18)
- unc-57 (Endophilin-A homolog)
- unc-64 (Syntaxin-1A homolog)
- unc-70 (Spectrin beta chain)
- uncp-18 (Syntaxin-binding protein 1)
- uso-1 (Uso1_p115_head domain-containing protein)
- vamp-7 (V-SNARE coiled-coil homology domain-containing protein)
- vamp-8 (V-SNARE coiled-coil homology domain-containing protein)
- vps-11 (Vacuolar protein sorting-associated protein 11 homolog)
- vps-32.1 (Charged multivesicular body protein 4b)
- vti-1 (t-SNARE coiled-coil homology domain-containing protein)
- Y25C1A.7 (Protein YIPF;Yip1 domain-containing protein)
- Y64G10A.7 (Multiple epidermal growth factor-like domains protein 6)

Genes annotated directly: involved in, IEA; IBA (7):
- aps-1 (AP complex subunit sigma)
- vps-33.1 (Vacuolar protein sorting-associated protein 33A)
- vps-33.2 (Vacuolar protein sorting-associated protein 33B)
- vps-39 (CNH domain-containing protein;Vacuolar protein sorting-associated protein 39 homolog)
- aps-2 (AP complex subunit sigma)
- vps-45 (Vacuolar protein sorting-associated protein 45)
- aps-3 (AP complex mu/sigma subunit domain-containing protein)

Genes annotated directly: involved in, IBA (37):
snt-1, flwr-1, DH11.5, cla-1, rep-1, rabr-2, arf-1, warf-1, snt-5, T27E4.1, arl-1, snt-4, arl-6, rab-39, snt-2, ncap-1, arl-5, snt-6, unc-108, arc-1, C34D4.4, agef-1, snt-7, grp-1, K05C4.2,
efa-6, rabr-3, arf-6, rabr-4, rsef-1, gdi-1, rab-30, R186.3, Y41E3.7, snt-3, tsg-101, sue-1

Further genes annotated to more specific terms (236):
rer-1 soap-1 vps-51 wshc-4 trpp-9 smgl-1 unc-13 hsp-1 did-2 ehbp-1 tmed-12 snx-1 rme-1 vps-25 rab-10 gon-1 ric-4 vps-35 lpd-3 npp-20 sdpn-1 chmp-7 calf-1 R06F6.8 sec-12
sedl-1 rbc-1 vps-22 D2096.11 aex-4 abi-1 rme-4 rme-8 rabr-1 apt-9 snn-1 dnpp-1 blos-2 tmed-1 vps-20 sec-6 arl-8 epg-5 sec-15 unc-31 vglu-3 Y41C4A.32 tom-1 M01F1.9 alx-1
mfsd-6 epn-1 C30B5.2 ril-2 vps-8 vglu-2 vps-26 cpx-1 F26G1.1 T03F1.12 Y54E10BR.2 trpp-6 rbg-3 rab-35 phaf-1 hgrs-1 exoc-7 rbf-1 vps-36 sec-5 cogc-6 vps-53 rlbp-1 erd-2.2 sec-22
dnj-25 C31E10.5 vps-16 snap-1 yif-1 sec-31 cone-1 gos-28 ergi-1 sec-10 fat-3 sar-1 cln-3.2 nsf-1 tbc-1 unc-47 unc-11 bec-1 vps-24 dhhc-14 rfgp-2 vps-2 sft-4 M116.5 vps-50
unc-41 sel-9 Y47G6A.18 num-1 copd-1 syx-18 W02D9.2 ZK632.12 sorf-1 cope-1 ile-2 F11A10.6 vps-18 rab-11.2 sep-1 aex-6 ddl-2 pad-1 mutd-1 fcho-1 tfg-1 dyn-1 gbf-1 blos-4 tat-6
gop-1 trpp-5 cogc-1 rab-3 snx-3 sorf-2 M57.2 rab-6.2 trpp-10 scm-1 sec-3 cat-1 vha-10 tbc-10 golg-5 ergi-2 glo-2 rfip-2 vps-29 snx-17 sec-16A.1 rab-14 ida-1 mat-1 lgl-1
mon-2 Y66D12A.8 maa-1 vps-15 rab-8 sec-16A.2 sec-24.2 tat-5 T19A6.1 C01A2.4 lst-4 rpi-2 cogc-4 rab-6.1 blos-1 tmed-10 mvb-12 exoc-8 sel-2 F32D8.14 sec-23 amn-1 Y74C10AL.2 sec-8 cogc-8
Y54G2A.18 rfip-1 pkc-1 unc-10 sec-20 itsn-1 vps-28 R12B2.2 cogc-2 tmed-3 vha-5 vps-60 erd-2.1 ric-7 Y73B6BL.289 vps-52 cogc-5 Y71A12B.10 C16A11.2 nlg-1 snpn-1 eat-4 snx-6 rab-7 vps-54
snx-27 snap-29 git-1 R08E3.3 C52B9.4 W09G3.8 tmed-13 cogc-3 golg-4 dsbn-1 ile-1 trpp-3 ddl-1 Y60A3A.19 tmed-4 sql-1 aka-1 use-1 rab-11.1 ego-2 C26C6.9 sec-24.1 rab-5 arr-1 unc-26
ergi-3 vps-4 ify-1 R12C12.5 czw-1 C31E10.6 C56C10.9 ZK970.8 cln-3.1 inpp-5K T10F2.5
